Organism: Homo sapiens
Source: miEAA, NPInter mature

microRNAs (24):
hsa-miR-103a-2-5p hsa-miR-1197 hsa-miR-130a-3p hsa-miR-152-3p hsa-miR-15b-5p hsa-miR-16-1-3p hsa-miR-181b-3p hsa-miR-186-3p hsa-miR-195-3p hsa-miR-23a-3p hsa-miR-23b-3p hsa-miR-23c hsa-miR-328-3p hsa-miR-365a-3p hsa-miR-365b-3p hsa-miR-369-3p hsa-miR-374a-3p hsa-miR-374b-3p hsa-miR-384 hsa-miR-424-5p hsa-miR-4262 hsa-miR-493-5p hsa-miR-497-3p hsa-miR-503-3p

microRNA set: NONHSAG012703
